grik2
Homo sapiens, Harmonizome dataset GeneRIF Biological Term Annotations

glutamate receptor, ionotropic, kainate 2. Glutamate receptors are the predominant excitatory neurotransmitter receptors in the mammalian brain and are activated in a variety of normal neurophysiologic processes. This gene product belongs to the kainate family of glutamate receptors, which are composed of four subunits and function as ligand-activated ion channels. The subunit encoded by this gene is subject to RNA editing at multiple sites within the first and second transmembrane domains, which is thought to alter the structure and function of the receptor complex. Alternatively spliced transcript variants encoding different isoforms have also been described for this gene. Mutations in this gene have been associated with autosomal recessive mental retardation. [provided by RefSeq, Jul 2008] (NCBI Entrez Gene Database, 2898)

Set type: biological term
Association: gene-biological term associations from literature-supported statements describing functions of genes
Measurement: association by literature curation

Genes (5):
GRIA3, GRIK2, GRIK3, NPAS2, TUSC3
